Organism: Homo sapiens
Source: Enrichr library Virus-Host PPI P-HIPSTer 2020
Set type: human proteins that interact, or are predicted to interact, with a virus or viral protein
Resource: http://phipster.org/

Genes (105):
APP, ARHGEF11, ARHGEF4, ASAP1, ATM, B2M, BAG3, BOLL, BRCA1, BRD4, BRDT, CD8A, CELF6, CSNK2A1, CTNNB1, DAAM1, DAB2, DIAPH1, DIDO1, DOK1, DOK2, DOK4, DOT1L, DTX3, DYNLL1,
EGFR, ELAVL1, ENAH, EP300, EPB41L3, ESR1, EVL, EZR, FARP2, FASLG, FMNL1, FN1, FRMD3, FRMD4B, FRMD6, FRMD7, FRS2, GRB2, GRK2, HNRNPA1, HNRNPA2B1, HNRNPA3, HNRNPR, HSP90AA1, HSP90AB1,
IRS1, IRS2, IRS4, LILRB1, LILRB2, LRRK2, MSN, NF2, NPM1, PDE4D, PFAS, PLEK, PLEKHH1, PLEKHH2, PLEKHH3, PSMD4, PTK2, PTPN14, PTPN4, RANBP2, RBM15, RBM25, RPL24, SBDS, SFN,
SHC1, SKAP1, SNTA1, SNX17, SRC, SRPK2, SRSF1, SRSF5, STAT1, STAT3, SUMO2, SYVN1, TARS1, TEC, TP53, TRIM28, U2AF2, UBD, VARS1, VAV1, VCAM1, WASF1, WASL, YLPM1, YWHAB,
YWHAE, YWHAG, YWHAH, YWHAQ, YWHAZ

Set: Human papillomavirus 117 E2
